FMO5 (Homo sapiens): relations recorded in curated interaction databases

FMO5 interacts with ERICH5 (IntAct/BioGRID) [PMID 28514442]; HERC1 (IntAct/BioGRID) [PMID 28514442, 33961781]; OGA (IntAct/BioGRID) [PMID 28514442, 33961781]; SRC (IntAct/BioGRID) [PMID 28514442, 33961781]; TUBB8 (IntAct/BioGRID) [PMID 28514442, 33961781].